# regulation of acrosome reaction

Organism: Homo sapiens
Source: Harmonizome dataset GO Biological Process Annotations 2023
Set type: biological process
Association: gene-biological process associations from curated gene annotations
Measurement: association by literature curation

Any process that modulates the frequency, rate or extent of the acrosome reaction. (Gene Ontology, GO_0060046)

Genes (13):
PRSS37, SERPINA10, PLA2G10, FAM170B, ZP3, CACNA1H, GLRA1, IQCF1, CCDC87, ZP4, ZP2, SPINK13, PLCB1

Link: http://amigo.geneontology.org/amigo/term/GO_0060046
